# ZNF646 (zinc finger protein 646)

Organism: Homo sapiens
Source: ChEA3 tissue library, retina
Content: genes co-expressed with the factor in samples of this tissue

Co-expressed genes (300):
ZNF710 POLG FBXL19 EDC4 MAZ KLHL25 DOT1L TRIM28 ZNF48 AKT1 EXOC7 SH2B1 STRN4 GIT1 TOP3B TRAF4 SRC LLGL1 STARD3 FZR1 GRAMD1A ZDHHC8 TSC2 UNKL XPO6
CDAN1 KATNB1 MAPK7 KIF7 FAM171A2 EEF2 RFNG SSBP4 AMOTL2 KMT2B ZFPM1 FGD1 RNF40 LZTR1 PLXNA1 MTA1 LRP5 DVL2 CHTF8 MTHFSD UBFD1 FOXO3B ZBTB42 SIN3B SETD1A
DOK4 ZNF205 RAI1 EME2 SNX33 FAAP100 GMEB2 TCF3 RAB40C ARHGAP23 CTB-50L17.10 YJU2B NUP62 TUBGCP6 EDC3 NT5DC2 PRRC2A TRAF7 CCDC61 PIGQ PCED1A MBD3 WIZ SGSM2 CDC42BPB
ZMIZ2 TRMT1 TEPSIN SBF1 RP13-608F4.5 RPS19 ZNF319 ABL1 KMT5C NPEPL1 RAB11FIP3 WDR24 PKD1 EFNA2 AGAP3 RPL19 MAN2C1 ZSWIM4 TBC1D9B TBCD ACTL10 SH3BP5L ZNF592 TRMT2A GEMIN4
SF3A2 MTSS2 DCAF15 TP53I13 ZNF668 SYMPK PPP4C RBM10 INO80E WFIKKN1 PRSS53 CARM1 CCDC78 U2AF2 RPS2 ABHD17A UNC45A RPLP1 TRPC4AP MEX3D RPL13 RPL18 PHRF1 MED26 MYO9B
MEN1 MED25 FBXL9P CSPG4P10 PHF23 PTBP1 POLDIP2 BCKDK LRP3 SMARCA4 REPIN1 GCDH PKN1 BRME1 MAF1 TTYH3 RTL10 COG4 HDAC10 SEPTIN9 HDHD5 SGSM3 MEGF8 CSNK1E BCAR1
SPPL2B ZNF446 ERBB2 INPPL1 KIF26A ERCC2 ARVCF LRRC45 RPL13A PGLS SAMD10 TMEM121 GFER CYBC1 GLIS2 MED24 LMF2 SLC25A1 BCR MAU2 GTF3C1 ATXN7L3 BOK SIX5 PRKCSH
ZBED4 TRABD SAMD1 RBM15B SNRPA COASY INTS1 PCNX3 GPC1 BAHD1 SMPD4 SIRT6 ZNF629 RPL18A UBTF SLC25A39 CSNK1G2 E2F4 NUTF2 DND1P1 TST CD2BP2 ZNF282 MRM1 AXIN1
COG8 BABAM1 MOGS DAG1 DBNL CENPB TLNRD1 ATG2A PLXNB2 SCRN2 TBC1D10B ARMC5 ZNF837 ARAP1 GNB2 DRG2 CSNK1D NECTIN2 MSRB1 RP11-152F13.13 USP22 PCSK4 SENP3 RNPEPL1 NUMA1
BAHCC1 TLCD3A MAP1S SLX1B ANO8 NEURL4 ELMO3 SARS2 CDCA7L CEP131 MLLT1 STX10 GALK1 FASTK SCRIB PTOV1 CRAMP1 PNKP TTLL12 KDM8 HEXD SREBF2 GPS1 CANT1 TBC1D16
NCLN B9D2 POLRMT RAB5C JMJD8 PIH1D1 PEX6 SLC75A1 HGS BLTP2 DGCR2 CBARP PLEKHG4 MVB12A RNF123 RECQL5 ZNF512B LZTS2 ACTG1 PPP6R1 FASN NCKAP5L PRR12 RUSF1 GTF3C5
ARHGAP17 BCL9L URAHP EFL1 COPG1 TEN1 CDC42EP1 KHSRP RPS17 AHDC1 VPS9D1 PTPN1 INTS14 SKIC2 PRMT7 ADAMTS7P3 MUS81 CHST14 PGS1 INTS11 SYDE1 TRIP6 KCTD5 DUS2 NEURL2
